microRNA set: mir-1956
Organism: Mus musculus
Source: miEAA, miRBase Family precursor

microRNAs (1):
mmu-mir-1956
